# OOCYTE

Organism: Homo sapiens
Source: Enrichr library ARCHS4 Tissues
Set type: genes most highly and specifically expressed in a cell line or tissue across uniformly processed public RNA-seq samples
Resource: http://amp.pharm.mssm.edu/archs4

Genes (2315):
A1CF, A2ML1, A4GALT, AACSP1, ABCA12, ABCA17P, ABCA4, ABCB11, ABCB4, ABCC12, ABCC6, ABCC6P1, ABCG4, ABCG5, ABCG8, ABHD12B, ABI3BP, ABLIM2, ABTB2, ACCSL, ACE2, ACKR5, ACOT1, ACOT4, ACP4,
ACR, ACTBP12, ACTBP7, ACTG1P15, ACTG2, ACTL7B, ACTL8, ACTN3, ACVR1B, ADAD1, ADAD2, ADAM21, ADAM21P1, ADAMTS15, ADAMTS17, ADAMTS18, ADAMTS3, ADAMTS7P4, ADAMTS9, ADAMTSL1, ADCY5, ADGB, ADGRB2, ADGRD1, ADGRG6,
ADGRG7, ADH5P3, ADO, ADRA2B, AFAP1L2, AGBL1, AGFG2, AGMO, AHRR, AK3P3, AK4P1, AK5, AKAP1, AKAP17BP, AKR1C4, AKTIP, ALDH1A2, ALG1L12P, ALG1L15P, ALG1L3P, ALG1L8P, ALK, ALKBH1, ALKBH2, ALMS1,
ALMS1P1, ALOX15, ALOX15P2, ALOXE3, AMBP, AMBRA1, AMIGO1, AMOT, AMTN, ANGPTL5, ANKFN1, ANKRD18CP, ANKRD18DP, ANKRD20A17P, ANKRD20A8P, ANKRD26P1, ANKRD30A, ANKRD30BP3, ANKRD31, ANKRD34C, ANKRD36BP1, ANKRD37, ANKRD6, ANKRD7, ANLN,
ANO1, ANO3, ANO4, ANO5, ANO7, ANOS1, AOC2, AOX1, AP1B1P1, AP1M2, APOC4, ARB2BP, ARG2, ARHGAP10, ARHGAP18, ARHGAP20, ARHGAP39, ARHGAP40, ARHGAP6, ARHGAP8, ARHGEF16, ARHGEF28, ARHGEF33, ARL13B, ARL4D,
ARMC2, ARPC3P5, ARSF, ARSH, ART5, ASAH2, ASAP2, ASF1A, ASF1B, ASMT, ASPHD2, ASPM, ASS1P1, ASS1P10, ASS1P11, ASTL, ASXL3, ASZ1, ATP13A5, ATP2B2, ATP2C2, ATP5MC1P4, ATP5PBP7, ATP6V0A4, ATP6V1C2,
ATP7B, ATRNL1, AUNIP, AURKA, AURKB, AURKC, AVEN, AXDND1, AZIN2, B3GNT2, B3GNT4, B4GALT6, BAIAP2, BAIAP2L1, BAIAP2L2, BANF1P2, BARD1, BARHL2, BARX2, BATF2, BBS9, BCL2L10, BCL2L12P1, BCO1, BDNF,
BEAN1, BEND3P1, BFSP2, BHLHE22, BICRA, BIN2P2, BMP6, BMPR1AP1, BMPR1AP2, BMS1P11, BMS1P13, BNC1, BNIP1, BNIP3P11, BNIP3P15, BOD1, BOD1L2, BORCS5, BPGM, BRCA2, BRDT, BRI3BPP1, BRINP1, BRPF1, BTBD18,
BTF3P13, BTG4, BTRC, BUB1, BUB1B, BUB1B-PAK6, C11orf16, C13orf42, C1orf146, C20orf96, CA10, CAB39P1, CABYR, CACNA1B, CACNA1E, CACNA1H, CACNA1I, CACNA2D3, CACNG5, CACNG7, CALB1, CALCR, CALML4, CALN1, CALR3,
CAMK2A, CAMSAP1, CAND2, CAPN13, CARM1LP, CASKIN1, CASP12, CASTOR1, CATSPERD, CATSPERT, CBFA2T3, CBLN4, CBX1P4, CBX2, CBY2, CCDC120, CCDC121, CCDC141, CCDC144NL, CCDC146, CCDC148, CCDC15, CCDC150P1, CCDC160, CCDC166,
CCDC175, CCDC177, CCDC178, CCDC181, CCDC187, CCDC192, CCDC27, CCDC3, CCDC39, CCDC6, CCDC60, CCDC73, CCDC77, CCDC87, CCDC88C, CCK, CCL20, CCM2L, CCNA2, CCNB1, CCNB2, CCNB3, CCNE1, CCNI2, CCNJ,
CCNO, CCNP, CCNYL1, CCNYL2, CCR3, CCSER1, CCT6P4, CCZ1, CCZ1B, CD163L1, CD200R1L, CD83, CDA, CDC20, CDC25A, CDC25C, CDC45, CDC7, CDCA2, CDCA5, CDCA8, CDH12, CDH17, CDH3, CDH5,
CDH9, CDK15, CDK20, CDK2AP2, CDK2AP2P1, CDK2AP2P2, CDK5R2, CDK7, CDK8, CDKL4, CDR1, CDR2, CDS1, CEACAMP5, CECR2, CELA1, CELA2B, CELA3A, CENPA, CENPE, CENPP, CENPS, CENPS-CORT, CENPU, CENPW,
CEP120, CEP128, CEP152, CEP170B, CEP295NL, CEP55, CEP85, CERS3, CFAP119, CFAP161, CFAP184, CFAP206, CFAP210, CFAP46, CFAP47, CFAP52, CFAP53, CFAP58, CFAP61, CFAP65, CFAP77, CFAP99, CFTR, CGB1, CGB3,
CGN, CGREF1, CHAC1, CHAF1A, CHCHD3P2, CHEK1, CHEK2P2, CHIC1, CHODL, CHORDC2P, CHRDL2, CHRFAM7A, CHRNA3, CHRNE, CHST10, CHST4, CIART, CICP18, CIDEC, CIMAP1D, CIMAP3, CIMIP2B, CIT, CKMT2, CKS1B,
CKS1BP3, CLCN4, CLCN5, CLDN18, CLDN34, CLEC10A, CLEC4C, CLK3P2, CLOCK, CLPS, CLSTN2, CLTRN, CLUL1, CMKLR1, CMKLR2, CMTM4, CMTM8, CNBD1, CNGB3, CNN1, CNNM2, CNOT6LP1, CNRIP1, CNTN4, CNTN5,
CNTN6, CNTNAP4, COBLL1, COCH, COL22A1, COL28A1, COL6A5, COL6A6, COPRS, CORT, COX4I2, COX6B1P4, COX7A2P1, COX7BP1, COX8C, CPA1, CPA2, CPA6, CPEB1, CPED1, CPLX4, CPNE4, CPNE9, CPS1, CPSF4L,
CR1L, CR2, CREB3L3, CRHR1, CRISPLD1, CRMP1, CROCCP5, CRTAC1, CRY1, CRYBB3, CRYBG2, CRYM, CSF1R, CSMD1, CSNK1A1P1, CSPG4P11, CSPG4P13, CSPG4P5, CSTF2, CTCFL, CTNNA2, CTNNA3, CTNND2, CTRB1, CTRB2,
CTSLP1, CTSV, CTTNBP2, CUL5, CUX2, CXXC4, CYP11A1, CYP19A1, CYP24A1, CYP2C18, CYP2S1, CYP4A11, CYP4A22, CYP4X1, CYP7B1, DAAM2, DAB1, DAB2IP, DAW1, DAZL, DBH, DCAF4L1, DCAF4L2, DCAF8L2, DCC,
DCDC2, DCDC2C, DCHS2, DCLK2, DCLRE1A, DCLRE1B, DCT, DDI2, DDIAS, DDX11L1, DDX11L16, DDX11L5, DDX11L9, DDX4, DDX43, DDX6P2, DEFB134, DEGS2, DEPDC1B, DEPDC7, DERL3, DGKB, DGKI, DHCR7, DHFRP1,
DIAPH3, DIRAS3, DIRC3, DISP1, DLG2, DLGAP2, DLGAP5, DLL3, DLX6, DMGDH, DMRTA1, DMRTC2, DNAAF11, DNAAF3, DNAH10, DNAH11, DNAH12, DNAH17, DNAH3, DNAH5, DNAH9, DNAI1, DNAI3, DNAI7, DNAJB13,
DNAJB5P1, DNAJC5G, DNAL4, DND1, DNM1P34, DNM1P38, DNM1P51, DNMT1, DNMT3B, DOK5, DOK7, DOP1A, DPEP1, DPF3, DPP10, DPPA2P4, DPPA3, DPPA3P1, DPPA3P2, DPPA5, DPPA5P4, DPRX, DRC10, DRC11, DRC7,
DSCAM, DSCAML1, DSCC1, DSCR8, DTL, DTX2, DUS4L, DUSP19, DUSP7, DUX4L32, DUXB, DYNC2H1, DYNLRB2, DYSF, E2F8, EBF1, EBF2, EBF3, EBLN1, ECEL1P3, ECSCR, ECT2, EDA, EDAR, EEF1B2P2,
EEF1GP8, EEPD1, EFCAB10, EFHC2, EFHD1, EFNB2, EGF, EID3, EIF3KP2, EIF4E1B, EIF4ENIF1, EIPR1, ELANE, ELAPOR2, ELAVL2, ELFN2, ELK2AP, ELOBP2, ELOVL2, ELOVL3, ELOVL4, EME1, EML5, EMX1, ENKD1,
ENOX1, ENPP7P14, ENPP7P6, ENTHD1, ENTR1P1, ENTREP1, EPAS1, EPB41L4B, EPB41L5, EPHA10, EPHA8, EPHB1, EPHX3, EPS8L1, EPSTI1, ERBB4, ERC2, ERCC6, ERCC6L, ERFE, ERICH5, ERLN, ERVFRD-1, ESCO2, ESPL1,
ESR2, ESRP1, ESRRAP2, ESRRB, ESYT3, ETNPPL, EVC2, EXO1, EXO5, EXOC3L2, EXOSC3P1, EYA1, EYA2, F11, F2, F9, FAHD2P1, FAM117A, FAM135B, FAM13A, FAM149A, FAM163B, FAM167A, FAM169A, FAM169BP,
FAM174B, FAM178B, FAM184A, FAM184B, FAM217A, FAM220A, FAM222B, FAM228A, FAM24B, FAM25BP, FAM25G, FAM30B, FAM53A, FAM81A, FAM81B, FAM86B2, FAM86JP, FANCE, FANCM, FAT2, FBLN7, FBP2, FBXL13, FBXL21P, FBXL22,
FBXL6, FBXL7, FBXO10, FBXO16, FBXO30, FBXO43, FBXO47, FBXW12, FBXW4P1, FCHO1, FDPSP4, FER1L6, FERMT1, FETUB, FEZF2, FGF14, FGF18, FGF8, FGF9, FHIP1A, FHL5, FHOD3, FIBCD1, FIGLA, FIGNL1,
FKBP6, FLVCR2, FMN1, FMN2, FMO2, FMO7P, FNDC7, FNTB, FOLR1, FOXE1, FOXI3, FOXN4, FOXO6, FOXQ1, FOXR1, FRAT1, FRG2B, FRMD3, FRMD5, FRMPD4, FSHR, FST, FSTL4, FSTL5, FTCD,
FTLP14, FTMT, FUCA1P1, FUNDC2P2, FUT5, GAB1, GAB4, GABBR2, GABRG3, GABRP, GABRR3, GAD1, GAGE2E, GALNT13, GALNT14, GALNT18, GALNT5, GALNTL6, GAPDHP14, GAPDHP37, GARIN5A, GARIN5B, GARIN6, GATA4, GBX1,
GBX2, GC, GCAT, GCH1, GCNT3, GDAP1, GDF9, GDPD4, GEM, GEMIN5, GFRA2, GFRA3, GFY, GGACT, GHRHR, GINS2, GIPC2, GJA1P1, GJA3, GLDN, GLRA2, GLS2, GLT1D1, GLTPP1, GLULP5,
GLYATL1, GML, GNA14, GNAT2, GNAT3, GNB3, GNGT1, GNPDA2, GOLGA2P3Y, GOLGA2P4, GOLGA2P8, GOLGA2P9, GOLGA6A, GOLGA6B, GOLGA6C, GOLGA6D, GOLGA8CP, GOLGA8DP, GOLGA8EP, GOLGA8F, GOLGA8G, GOLGA8H, GOLGA8T, GOLT1A, GPAT2,
GPAT3, GPC5, GPHA2, GPLD1, GPR119, GPR143, GPR156, GPR158, GPR3, GPR37, GPR39, GPR78, GPRC6A, GRAMD2A, GRB7, GREB1L, GRHL1, GRHL2, GRHL3, GRID2, GRIK4, GRIN2A, GRIN2B, GRIN2D, GRIP1,
GRK1, GRK7, GRM4, GRM5, GRM7, GRM8, GRPR, GRTP1, GSC, GSDME, GSX2, GTF2A1L, GTSE1, GTSF1, GTSF1L, GUCY1A2, GUCY2GP, GUSBP8, H1-1, H1-8, H2AC10P, H2AC12, H2BC12, H2BP1, H2BP2,
H3-4, H3-7, H3C1, H3C8, H4C12, HABP2, HAL, HAP1, HAS3, HASPIN, HBE1, HBQ1, HCN2, HCN4, HDC, HDGFL1, HENMT1, HEPHL1, HERC6, HES6, HEY2, HHAT, HHEX, HHLA2, HIC2,
HIGD1C, HIGD2B, HINT1P1, HIPK4, HJURP, HMCN1, HMGB1P41, HMGB3P17, HMGCLL1, HMGN1P18, HMGN1P38, HMMR, HNF1A, HNRNPA1P47, HNRNPA1P53, HNRNPA1P66, HNRNPA1P8, HNRNPCP3, HOMER1, HOMER2P1, HOXA1, HOXA2, HOXA4, HOXA7, HOXD1,
HOXD8, HPCA, HPF1, HPSE2, HRG, HS6ST1P1, HSD3B2, HSD3BP2, HSF2BP, HSF5, HSPA12A, HSPA12B, HSPA1L, HSPE1-MOB4, HTR2A, HTR2C, HTR3C, HTR4, HTR5A, HTR5BP, HTR7, HYLS1, IFIT1P1, IFNB1, IFNW1,
IFNWP2, IGDCC3, IGF2BP3, IGFALS, IGFBP1, IGFBP3, IGFBPL1, IGHE, IGHGP, IGHV3-29, IGHV3-35, IGHVIII-38-1, IGKV1OR2-1, IGLL3P, IGSF10, IGSF11, IGSF5, IGSF9, IL17B, IL17C, IL17RD, IL1RAPL1, IL1RAPL2, IL23A, IL23R,
IL31, IL34, IL4, IL9, ILDR2, IMPG1, INCA1, INCENP, INPP5E, INSC, INTS15, INTS9, IPO8, IQCB2P, IQCH, IQCJ, IQCJ-SCHIP1, IQUB, IRAG1, IRAG2, IRF6, IRF8, IRGM, IRX4, ISL1,
ISX, ITGA9, ITIH2, ITPRID1, IZUMO1R, JADE3, JAG1, JAKMIP1, JAKMIP3, JARID2, JAZF1, JMY, JPH2, JPH3, KAAG1, KALRN, KARS1P2, KASH5, KATNAL1, KATNBL1P6, KBTBD8, KCNA4, KCNB2, KCND2, KCNE2,
KCNG2, KCNH1, KCNH3, KCNH5, KCNH7, KCNH8, KCNIP4, KCNJ4, KCNK13, KCNK15, KCNK16, KCNK5, KCNK9, KCNN2, KCNQ3, KCNS3, KCNV2, KCTD13, KCTD16, KCTD5, KCTD9P6, KDF1, KDM1B, KDM4D, KHDC1L,
KHDC3L, KHDRBS3, KHSRPP1, KIAA0319, KIAA1549L, KIF15, KIF18A, KIF20A, KIF23, KIF24, KIF26B, KIF2C, KIF4A, KIF4B, KIT, KLF11, KLF14, KLF5, KLF7P1, KLHDC7A, KLHDC9, KLHL1, KLHL11, KLHL15, KLHL18,
KLHL25, KLHL26, KLHL32, KLK15, KMT2B, KNCN, KPNA7, KRABD1, KRT16, KRT16P1, KRT16P2, KRT16P3, KRT17P4, KRT17P7, KRT18P12, KRT18P27, KRT18P33, KRT18P55, KRT18P6, KRT18P64, KRT36, KRT80, KRT8P43, KRT8P48, KRT8P5,
KRTAP10-2, LAD1, LAMA2, LAMB1, LAMB4, LDHAL6A, LDHC, LEF1, LGALS12, LGALS7, LGI2, LHB, LHX2, LHX8, LHX9, LIMA1, LIN9, LINGO1, LINGO2, LIPM, LMO1, LMOD2, LMOD3, LOC102723475, LOXHD1,
LRAT, LRATD2, LRCOL1, LRIG3, LRP1B, LRRC1, LRRC17, LRRC37A12P, LRRC37A14P, LRRC38, LRRC3B, LRRC43, LRRC46, LRRC61, LRRC7, LRRC8B, LRRC8E, LRRIQ3, LRRN4, LRRTM4, LTK, LTO1P1, LYPD1, LYPD4, LYPD6,
LYPLA2P2, M1AP, MAB21L1, MAB21L2, MAEL, MAGEA8, MAGEA9B, MAGEB2, MAGEC1, MAJIN, MAL2, MALRD1, MAP2K1, MAP2K4P1, MAP3K15, MAP3K7CL, MAP7D2, MAPK4, MAPRE3, MARCHF10, MARCHF11, MARCHF4, MARK2P17, MARK2P9, MARK3P3,
MAT1A, MATN3, MB21D2, MBL2, MCHR1, MCM10, MDGA2, MED12L, MED20, MED25, MEGF10, MEGF11, MEI4, MEIKIN, MEIOB, MEIOSIN, MELK, MERTK, MESP1, MESTP1, MFAP3L, MGAM2, MGAT5B, MICAL2, MINAR1,
MIOXP1, MIR1199, MIS18A, MITF, MIXL1, MKRN6P, MLLT10P2, MMAA, MMP23B, MND1, MPC1L, MPP2, MRC1, MRGPRX2, MRGPRX3, MROH2A, MRPL15P1, MSRA, MSX2, MT1DP, MT1G, MT1H, MTARC2, MTATP6P15, MTATP6P24,
MTCO2P15, MTCO3P15, MTCO3P21, MTCYBP11, MTCYBP23, MTERF3, MTFR2, MTMR3, MTND1P22, MTND2P26, MTND3P13, MTND3P25, MTND4P34, MTND5P27, MTND5P33, MTNR1B, MTUS1, MTUS2, MUC12, MUC16, MUC17, MUC20, MUC20P1, MUC3A, MUC5AC,
MUPP, MXD1, MYBL2, MYBPC2, MYH13, MYH15, MYH16, MYH4, MYH7, MYH8, MYLIP, MYO16, MYO18B, MYO1H, MYO3B, MYO5B, MYO7A, MYO7B, MYOC, MYOCD, MYPOP, MYRIP, MYT1, MYZAP, NAA11,
NAALAD2, NANOS2, NAT2, NAV2, NBEAP3, NCAPD2P1, NCAPG, NCAPGP1, NCAPH, NCEH1, NCKAP5, NDUFAF4P1, NDUFB1P2, NEFH, NEFM, NEIL3, NEK10, NELL1, NEO1, NEUROG1, NFE2L3P1, NFXL1, NGB, NGEF, NID2,
NKAIN2, NKD2, NKX1-2, NKX2-4, NKX3-1, NLGN1, NLGN4X, NLRP11, NLRP14, NLRP2, NLRP2B, NLRP4, NLRP5, NLRP7, NLRP8, NLRP9, NLRP9P1, NMNAT3, NMRK2, NOC2LP1, NOC2LP2, NOD1, NODAL, NOL4, NOS1AP,
NPAS1, NPAS3, NPC1, NPFFR2, NPHP4, NPIPB8, NPM2, NPM3, NPSR1, NPY4R, NPY4R2, NR1H4, NR2E1, NR2E3, NR3C2, NR6A1, NRAP, NRBF2P2, NRG1, NRG3, NRG4, NSG1, NSMCE4A, NTHL1, NTN1,
NTRK2, NUDT11, NUDT16L2P, NUDT7, NUF2, NUFIP1, NUP35, NUTM1, NWD2, NXPH1, NXPH4, NYAP2, NYX, OACYLP, OBI1, OCA2, OCM, ODAD4, ODF4, OFCC1, OIP5, OLFM4, OLFM5P, OLFML1, OLIG1,
ONECUT1, OOEP, OOSP1, OPALIN, OR10AH1P, OR1E1, OR1H1P, OR1L8, OR1R1, OR2AG2, OR2D2, OR2D3, OR2L1P, OR2L2, OR2L6P, OR2L8, OR2S1P, OR2T3, OR3A1, OR3A2, OR3A3, OR4F13P, OR4F21, OR4F3, OR4F7P,
OR51B5, OR51E1, OR51I1, OR51J1, OR51K1P, OR51Q1, OR52D1, OR52I2, OR52K1, OR52K2, OR52M2P, OR52P2P, OR5B2, OR5BA1P, OR5E1P, OR6A2, OR7E14P, OR7E36P, OR7E38P, OR7M1P, OR8G5, OR9Q1, ORC5, OSBPL10, OSCP1,
OSR1, OSR2, OTOGL, OTOP3, OTUD3, OTUD4P1, OTUD7A, OTX2, OVCH1, OVCH2, OXT, P2RX2, PABIR1, PABPC1L, PABPN1L, PADI6, PAGE4, PAIP1, PAK5, PALB2, PALM2AKAP2, PALM3, PANX1, PARD3, PARD3B,
PARD6G, PARL, PARP12, PARP16, PARS2, PATL2, PAX8, PAX9, PAXIP1, PBK, PCBP3, PCDH11X, PCDH15, PCDHAC1, PCED1CP, PCGF1, PCGF6, PCLO, PCNA, PCNAP3, PCOLCE2, PCP4L1, PCSK9, PDCD2L, PDE1A,
PDE3A, PDE6C, PDE8B, PDE9A, PDGFRL, PDPK2P, PDPN, PDZK1, PDZPH1P, PEBP4, PER3, PEX12, PGA3, PGA4, PGA5, PGAM1P2, PGM5P4, PGPEP1L, PHACTR3, PHB1P10, PHB1P12, PHEX, PHF13, PHF8, PHOSPHO2,
PHOX2A, PITX2, PIWIL1, PIWIL2, PIWIL3, PKD1L3, PKHD1, PKHD1L1, PKMYT1, PLA2G12B, PLA2G4F, PLAAT1, PLAAT5, PLAC1, PLAGL2, PLB1, PLCH2, PLCL1, PLCZ1, PLEK2, PLEKHA7, PLEKHB1, PLEKHF2, PLEKHG1, PLK1,
PLK3, PLPP4, PLPP6, PLPP7, PLPPR1, PLS1, PLSCR2, PLXNA4, PMPCAP1, PNLDC1, POC5, POGLUT2, POLK, POLR3G, POM121B, POM121L2, POMZP3, PON1, PON3, POPDC1, POPDC3, PORCN, POTEB3, POTEG, POU4F1,
POU4F2, PPEF1, PPFIA2, PPFIBP2, PPIAP14, PPIAP26, PPM1E, PPP1R13B, PPP1R14BP2, PPP1R14C, PPP1R2B, PPP1R2P2, PPP1R35, PPP1R3A, PPP1R3C, PPP1R3D, PPP2R2C, PPP4R4, PPRC1, PPY, PRADC1, PRAME, PRAP1, PRB2, PRC1,
PRDM10, PRDX1P1, PRELID2, PRG3, PRICKLE2, PRKCG, PRL, PRLHR, PROSER1, PROSER2, PRPF38AP2, PRPH2, PRR15, PRR16, PRR23D1, PRR23D2, PRR36, PRR5L, PRRG2, PRSS2, PRSS51, PRTG, PSEN2, PSMA8, PSMC1P10,
PSMC1P3, PTCHD3P3, PTF1A, PTGDR, PTGER4P2, PTGER4P3, PTH1R, PTH2, PTH2R, PTHLH, PTP4A1P6, PTPN21, PTPN3, PTPN5, PTPRH, PTPRR, PTPRT, PTTG1, PTTG2, PTTG3P, PWWP2AP1, PWWP3B, PXDNL, QRFP, RAB20,
RAB25, RAB36, RAB3A, RAB6B, RAD21L1, RAD51AP1, RAD54B, RAD54L, RADIL, RAET1K, RAF1P1, RAG1, RALYL, RARB, RARRES2, RASGRF1, RASL11A, RAX, RAX2, RBAK-RBAKDN, RBFOX1, RBM11, RBM22P3, RBM22P5, RBM38,
RBM44, RBM46, RBMXL2, RBPMS2, RCC2P7, RDH12, REC114, RELN, RERGL, RESP18, REXO1, RFESD, RFPL3S, RFPL4A, RFPL4AL1, RFPL4AP6, RGS2, RGS22, RGS7, RGS9BP, RHEBL1, RHOQP1, RHOXF2, RHPN2, RIBC1,
RIBC2, RIIAD1, RIMBP2, RIMKLA, RIOX2, RIPK4, RIT2, RLN1, RMC1, RNF111, RNF122, RNF148, RNF17, RNF180, RNF212, RNF2P1, RNF34, RNF38, ROBO3, ROBO4, ROPN1L, ROS1, RPA4, RPE65, RPH3A,
RPL12P25, RPL13AP2, RPL13AP7, RPL13P4, RPL18P11, RPL19P11, RPL23AP44, RPL23AP45, RPL23AP47, RPL23AP53, RPL23AP8, RPL23AP87, RPL23P2, RPL26P30, RPL27AP5, RPL35P6, RPL36AP29, RPL39P40, RPL4P6, RPL7AP64, RPL7P42, RPL7P59, RPLP0P11, RPLP1P6, RPLP2P1,
RPS10P18, RPS15AP27, RPS18P1, RPS23P5, RPS26P47, RPS6P21, RPS9P1, RPSAP11, RPSAP33, RPSAP43, RPSAP51, RPSAP70, RRM2, RS1, RSPH1, RSPH10B, RSPH10B2, RSPH14, RSPH4A, RSPO2, RTL4, RTL9, RTN4IP1, RTN4R, RTN4RL2,
RTP1, RTTN, RUMY1, RUMY2, RUMY3, RUMY4, RUNDC3B, RUNX1T1, RYR2, S100Z, SAA1, SACK1E, SALL3, SAP130, SAP18P3, SAP30, SARDH, SASS6, SAXO1, SAXO6, SBK3, SCAND3, SCARA5, SCEL, SCGB2B3P,
SCGB3A2, SCML1, SCN1A, SCN5A, SDK1, SDK2, SDS, SEC14L1P1, SEC16B, SEMA3E, SEMA4B, SENP8, SEPTIN7P6, SEPTIN7P8, SERHL2, SERPINB5, SERPINF2, SERTM1, SGCD, SGCZ, SGMS2, SGO1, SH2D4A, SH2D4B, SH3BGR,
SH3GL2, SH3GL3, SHANK3, SHCBP1, SHD, SHISA8, SHROOM2, SIN3A, SIRPAP1, SKA3, SKOR1, SKP2, SLC12A5, SLC13A3, SLC13A4, SLC16A8, SLC17A8, SLC18A2, SLC19A2, SLC22A2, SLC22A8, SLC24A5, SLC25A14, SLC25A31, SLC25A3P1,
SLC25A52, SLC25A6P5, SLC26A5, SLC26A6, SLC27A2, SLC27A6, SLC28A3, SLC30A3, SLC35D3, SLC35F4, SLC35G1, SLC38A8, SLC39A12, SLC3A1, SLC44A3, SLC45A3, SLC49A4, SLC4A11, SLC5A11, SLC6A11, SLC6A16, SLC6A17, SLC6A20, SLC6A21P, SLC6A5,
SLC6A9, SLC75A1, SLC7A7, SLC7A8, SLC7A9, SLC8A2, SLCO1B1, SLCO1B3, SLCO1B7, SLCO2A1, SLCO4A1, SLIT3, SMC1B, SMKR1, SMPD3, SNAI3, SNAP91, SNAPC5P1, SNCB, SNPH, SNRPCP13, SNRPCP16, SNRPCP9, SNTG2, SNX24,
SNX25, SNX31, SOHLH1, SOHLH2, SORCS1, SORCS2, SORCS3, SOST, SOSTDC1, SOX1, SOX13, SOX15, SOX30, SP3P, SP6, SPAG1, SPAG6, SPANXN1, SPATA16, SPATA2, SPATA22, SPATA31F3, SPDL1, SPDYC, SPESP1,
SPHKAP, SPIN3, SPINK8, SPMAP2, SPMIP10, SPMIP9, SPOCK3, SPRTN, SPSB1, SPSB4, SPTB, SRSF12, SSMEM1, SSTR3, ST13P12, ST13P3, STAB2, STAG3, STIL, STK31, STK32B, STOML3, STOX1, STPG2, STRA8,
STXBP6, STYK1, SUGCT, SULT4A1, SUPT20HL1, SUPT20HL2, SUPT3H, SUSD3, SV2B, SVEP1, SVOPL, SWT1, SYCE1, SYCE3, SYCP2, SYCP2L, SYCP3, SYN2, SYN3, SYNJ1, SYNM, SYPL2, SYT16, SYT2, SYT9,
SYTL3, TACC3, TACR3, TAF1A, TAF4, TAF4B, TAF5, TAF5L, TAFA2, TAFA4, TAFA5, TARDBPP2, TBPL2, TBX20, TBX3, TBX5, TC2N, TCAF1P1, TCAM1P, TCF15, TCHH, TCL1A, TCL1B, TCP11, TDH,
TDP1, TDRD1, TDRD10, TDRD12, TDRD15, TDRD5, TDRD6, TDRD7, TDRD9, TDRP, TEAD3, TEAD4, TECTA, TEK, TEKT5, TENM2, TENT5B, TENT5C, TENT5D, TERT, TESC, TESK2, TET3, TEX101, TEX13D,
TEX14, TEX15, TEX19, TFAP2B, TFAP2D, TFCP2L1, TFDP3, TGFA, TGM4, TGM7, TH, THAP10, THAP12P8, THBS4, THEM7P, THRB, THRSP, THSD4, THSD7A, THSD7B, TIAM1, TICRR, TIFA, TIGD2, TIGIT,
TIMD4, TIPARP, TJAP1, TJP3, TKTL1, TLCD1, TLDC2, TLE2, TLE6, TLL1, TLN2, TLX2, TLX3, TMC3, TMC5, TMCC2, TMEFF2, TMEM108, TMEM125, TMEM131L, TMEM132B, TMEM132C, TMEM132D, TMEM150A, TMEM150B,
TMEM163, TMEM171, TMEM179, TMEM200A, TMEM201, TMEM232, TMEM247, TMEM252, TMEM265, TMEM51, TMEM52, TMEM54, TMEM61, TMEM63C, TMEM74, TMEM81, TMEM82, TMPRSS15, TMPRSS9, TNFSF12-TNFSF13, TNFSF13, TNN, TNNI3, TNRC6B, TOM1L1,
TOMM20P1, TOPAZ1, TOR2A, TOX2, TP53TG3, TP53TG3B, TP53TG3C, TP53TG3D, TP53TG3F, TP63, TP73, TPBGL, TPK1, TPRG1, TPRXL, TPT1P1, TPT1P5, TPTE, TPX2, TRAFD1, TRAIP, TRARG1, TRBV12-5, TRBV7-7, TRBVB,
TREHP1, TRGV8, TRHDE, TRIM3, TRIM36, TRIM50, TRIM6, TRIM6-TRIM34, TRIM60, TRIM60P14, TRIM61, TRIM62, TRIM71, TRIM75, TRIP13, TRMT44, TROAP, TRPA1, TRPC3, TRPC4, TRPC5OS, TRPC6P1, TRPC7, TRPM5, TRPV4,
TRPV6, TSGA10, TSPAN12, TSPAN16, TSPEAR, TTC12, TTC23L, TTC24, TTC29, TTC41P, TTC6, TTK, TTLL1, TTLL4, TTLL9, TTYH2, TUBA1C, TUBA3D, TUBA3E, TUBA4A, TUBA4B, TUBAL3, TUBB7P, TUBB8, TUBB8B,
TUBB8P11, TUBB8P6, TUBB8P7, TUBB8P8, TUBB8P9, TUBBP5, TUBG2, TULP3, TVP23BP1, TWIST1, TXLNB, TXNP4, TYRO3P, TYRP1, TYW1B, UBA52P5, UBBP5, UBE2C, UBE2HP1, UBE2Q2, UBE2Q2P16, UBE2T, UBE2U, UBQLN4P1, UCHL1,
UCMA, UGT3A1, UHRF1, ULK4, UMODL1, UNC13C, UNC5C, UNC5D, UNC93A, UNKL, UPP2, USH2A, USP2, USP35, USP43, USP44, USP50, UTP14A, UTS2B, VAV3, VEZF1P1, VIL1, VN2R19P, VPS37C, VRTN,
VSIG10L, VTCN1, VWA3A, VWA3B, WASF1, WASF3, WDCP, WDFY1, WDR25, WDR38, WDR53, WDR72, WDR87, WEE2, WFDC10B, WFDC13, WFDC2, WFIKKN2, WFS1, WHRN, WIZP1, WNT8A, WNT8B, WSCD1, XCR1,
XG, XIRP2, XKR8, YBX1P2, YBX2, YY2, ZAR1, ZAR1L, ZBBX, ZBTB2, ZBTB21, ZBTB39, ZBTB49, ZBTB7C, ZC2HC1B, ZC3H12A, ZC3H3, ZCCHC12, ZCCHC14, ZCCHC2, ZCWPW1, ZEB2P1, ZFAND2A, ZFP69, ZFP69B,
ZFPM2, ZFYVE9, ZGLP1, ZHX3, ZIM2, ZKSCAN2, ZMYND12, ZNF143, ZNF155, ZNF17, ZNF174, ZNF177, ZNF182, ZNF202, ZNF214, ZNF215, ZNF222, ZNF227, ZNF229, ZNF256, ZNF267, ZNF280A, ZNF280B, ZNF280C, ZNF304,
ZNF324, ZNF354A, ZNF385B, ZNF402P, ZNF404, ZNF407, ZNF416, ZNF425, ZNF438, ZNF443, ZNF449, ZNF501, ZNF502, ZNF511-PRAP1, ZNF513, ZNF534, ZNF541, ZNF560, ZNF569, ZNF57, ZNF571, ZNF574, ZNF597, ZNF598, ZNF607,
ZNF610, ZNF618, ZNF648, ZNF676, ZNF689, ZNF723, ZNF727, ZNF728, ZNF729, ZNF730, ZNF732, ZNF77, ZNF799, ZNF80, ZNF804B, ZNF805, ZNF815P, ZNF821, ZNF831, ZNF833P, ZNF840P, ZNF847P, ZNF849P, ZNF876P, ZNF879,
ZNF887P, ZNF890P, ZNF93, ZNF98, ZP1, ZP2, ZP3, ZPBP, ZPBP2, ZPLD1, ZSCAN21, ZSCAN5B, ZSWIM2, ZSWIM3, ZYG11A
